NKX2-2 (NK2 homeobox 2)
Homo sapiens, ChEA3 tissue library, breast

Content: genes co-expressed with the factor in samples of this tissue

Co-expressed genes (300):
CRYBA2, MS4A8, VWA5B2, CDHR5, MTCL3, SLC38A11, CALY, SRRM3, MBD3L2, DPEP1, SLC34A3, PRODH2, CHGA, GOLGA8M, CASR, KCNH6, EPS8L3, SOWAHA, RNF7P1, SLC18A1, USH1C, GAGE12F, GAGE12G, CELF3, TTLL6,
HOXC10, SPTBN4, RIMBP2, TEX14BP, ADGRG4, C11orf52, RP11-86K22.1, GOLGA6L5P, GAGE1, CT45A3, CIROZ, GAGE2A, CAMK2B, CTB-25J19.1, KAZALD1, VSIG10L, LOC440461, RP11-52B19.1, PACSIN1, AJM1, BAIAP3, SNTG1, NCBP2, CTB-147C22.3, AIFM3,
GRIN2C, PTPRN, HOXC11, P2RY6, VCX3A, HEYL, ASGR1, VCX3B, ACOT4, RGS7BP, VCX, GGT6, VCX2, PCDHB17P, HMX1, TMEM106C, ZBTB42, POLR2H, EEF1DP2, PRKAG1, QPRT, CCDC183, ARMH1, GSE1, KRT8P15,
SMUG1, CKMT1B, KCNH2, ACOT6, TMBIM6, GAGE12J, P2RX2, RABL6, SLC29A2, RAB1B, CDH10, PPFIA3, PXMP4, PIP, GGCT, ENPP7P1, CANT1, EFNA3, MAGEC2, NPM2, NXPH4, ST14, PRLR, CSAG2, HOXC4,
DHTKD1, WWC3, CLIC3, FOXRED1, FEV, RASA4B, AOC1, BDH1, RGL3, RP11-566K19.5, MYO7B, DUSP8P5, PRPF19, WNT8B, GAGE2E, BTF3P14, TMEM184A, ERVV-2, CKMT1A, FRG1FP, TMEM268, PDZD4, GPR148, GINS2, OR8G5,
RP11-404K5.2, SLC52A3, LRRC4B, GAGE10, TMEM141, ABCC6P1, NIPSNAP1, RAB26, TIMM17B, VPS26B, PLA2G4F, PCDHA1, GPR27, TM7SF2, CS, RPL21P54, RP5-1028K7.3, B4GAT1, TMT1A, RAB5B, RNF208, SMR3A, DNAJC14, GPR160, RP3-406C18.2,
MAGEF1, RTP1, RNF224, AC023283.1, COPZ1, ASCL2, YBX2, MAPK13, XG, MRPL49, TKFC, PTPMT1, CCDC188, CAMK2N2, BNIP3P34, MAP7D2, PFN1P9, ARF3, CDHR2, VPS37C, KCNK2, DVL3, GAGE13, ERBB3, IGHE,
RASA4CP, BANF1, PRR13, EIF2B5, RASA4DP, RMI2, CORO1B, MACROD1, ERICH3, FAM131C, RP11-545A16.3, RAD21L1, ACOT1, PGR, ETNK2, ELL3, CYSRT1, TIMELESS, PARL, ALDH3B2, SSX2, PCDHA5, RP11-274B21.4, SEC62, CT45A10,
KRT223P, LIN28A, FAM174B, MCCC1, KREMEN2, RTL8B, GABRA3, WDR53, TMEM139, AGR2, PCDHA3, RPS3AP34, FKBP4, TMEM270, DEFB126, SRPRA, GPRC5C, NECAB2, AC145212.1, FYTTD1, RP11-288C17.1, PADI3, NDUFB5, IQANK1, ATP5MC2,
SLC61A1, RP11-388K12.3, PKD1L1, XXBAC-BPG248L24.10, FBRSL1, MPP7, BAHD1, CRCP, CREB3L4, TP53I3, PCSK1N, PYGO2, ELAPOR2, NPEPPS, NT5CP2, ODAD3, CBFA2T3, SUOX, RCC1L, HELT, SRSF9, TMEM186, LETMD1, ZNF467, PSD,
PYM1, C11orf98, MDH2, CH17-472G23.4, PDCL3P4, PCDHB8, MMRN2, LYSET, VPS33A, TMEM132A, REEP6, E2F1, SYNGR2, CCDC154, ITPK1, TMEM135, TSPAN13, RHOT1, FTCDNL1, NACA, DISP3, SERPINA6, TDRD5, RUSC1, TP53I11,
G6PC3, ADCY6, TMEM254, LRRN3, RP11-680E19.2, AP2M1, DNAJC4, ZNF812P, PTGES3, LRRC24, MOAP1, FAM222A, VIPR1, CRABP2, TDH, CHST14, RP11-350O14.18, SOX12, C11orf97, PCBP2, OLFML3, GOLGA6L7, NHERF2, FRAT2, TNFSF13
